Organism: Mus musculus
Source: Mouse Genome Informatics, Mammalian Phenotype annotations of single-gene genotypes

Genes whose perturbation gives this phenotype (5):
- Smoc2 (SPARC related modular calcium binding 2): Smoc2<tm1.1(KOMP)Vlcg>/Smoc2<tm1.1(KOMP)Vlcg> PMID:28552356
- Sim2 (single-minded family bHLH transcription factor 2): Sim2<tm1Shmb>/Sim2<tm1Shmb> PMID:12203729
- Br (brachyrrhine): Br/Br<+> PMID:8379293
- Fgfr2 (fibroblast growth factor receptor 2): Fgfr2<tm1.1Dsn>/Fgfr2<tm1.1Dsn> PMID:15199404
- Fgf10 (fibroblast growth factor 10): Fgf10<tm1Wss>/Fgf10<tm1Wss> PMID:15199404

Phenotype: decreased palatal length
reduction in the average distance of the deepest point in the midline of the palate relative to the midline point on the anterior crest of the alveolar gum pad ridge
Identifier: MP:0003760
Synonyms: reduced palatal length; short palate
Parent terms: is a abnormal palatal length
